Gene list: AKR1D1
Species: Homo sapiens
Database: Harmonizome dataset Pathway Commons Protein-Protein Interactions
Description: aldo-keto reductase family 1, member D1. The enzyme encoded by this gene is responsible for the catalysis of the 5-beta-reduction of bile acid intermediates and steroid hormones carrying a delta(4)-3-one structure. Deficiency of this enzyme may contribute to hepatic dysfunction. Three transcript variants encoding different isoforms have been found for this gene. Other variants may be present, but their full-length natures have not been determined yet. [provided by RefSeq, Jul 2010] (NCBI Entrez Gene Database, 6718)
Link: http://www.ncbi.nlm.nih.gov/gene/6718
Set type: interacting protein
Association: protein-protein associations from low-throughput or high-throughput protein-protein interaction data
Measurement: association by data aggregation

Genes (1):
- E2F1 (E2F transcription factor 1)
